Gene set: basophils
Species: Homo sapiens
Database: Harmonizome dataset GeneRIF Biological Term Annotations
Set type: biological term
Association: gene-biological term associations from literature-supported statements describing functions of genes
Measurement: association by literature curation

Genes (57):
FCGR2A, IL4, IL5, PTGDR2, PLAU, CD200, IL13, CCL11, CCR8, IGF1, TLR2, SERPINE1, IGHE, HSP90B1, IL16, CD69, NFATC1, SIGLEC7, IL3, IL17RB, VEGFB, IGF2, LEP, CD300A, TNFSF14,
CCL24, SPI1, MS4A2, HVCN1, ENPP3, IL9, IL17A, IL25, FCER1G, HIF1A, AREG, HP, CD22, TPT1, JAK2, FCER1A, CCR3, SLC22A3, IFNG, PRG2, CD63, IL33, SYK, PLAUR, TSLP,
C5AR1, FCGR3B, VEGFA, INPP5D, IL33R, MAPK14, SIGLEC8
